Organism: Homo sapiens
Source: Enrichr
Each entry lists genes read from a pathway figure of a published paper.

BCL9, GSK3B, APC, TNKS, CDH1, LRP6, LRP5 (PMC5081350 F1)
TMEM258, SFSWAP, NDUFS4, PROZ, NUDT6, CCDC71, MRPL33, BLTP1 (PMC4705549 F5)
FDPS, ABCA1, HMGCR, LDLR, FDFT1 (PMC4705593 F1)
ACE, POR, MET, MTOR, CS (PMC5746140 F3)
IL22, CXCL8, BST2, IL22B, CCL5, TNF, PTGS2 (PMC5983188 F1)
AR, ARSA, ARSB, C2, ARSD (PMC2242712 F1)
MYD88, RELA, TRAF5, TRAF6, TRADD, IRAK1, TNF, TRAF2 (PMC4709758 F9)
ATF2, CABIN1, DYRK2, GATA4, MDM2 (PMC4710172 F2)
IL22, CXCL12, SATB1, WNT5A, IL22B, CDC42 (PMC4710174 F1)
FLCN, BAD, PTEN, TSC2, TSC1, FNIP2, FNIP1 (PMC2929006 F5)
TRAF4, MSN, TRAF6, RAC1, TAB2 (PMC4711038 F9)
SMAD3, SMAD2, SMAD4, BAMBI, SMAD7 (PMC4711336 F1)
SMAD3, YAP1, SMAD2, TGFB3, TGFB2, SMAD4, TAFAZZIN, TGFBR1 (PMC4711826 SF7)
CARD11, SYK, CD19, BCL10, PTEN, PDK1, MTOR (PMC4712330 F4)
OCLN, NPC1L1, CD81, EPHA2, EGFR, LDLR, CLDN1 (PMC4712384 F2)
BAD, ILK, PTEN, CRK, BRAF, FYN, SHE, VASP (PMC4713514 F5)
CDH1, GC, MTOR, EGFR, IGF1R (PMC4714141 F1)
YY1, MMP2, XRCC2, BAX, PAX6, MMP9, EGFR (PMC4714141 F3)
PON1, ARNT, AHRR, BAX, CYP1A1, STC2, AHR (PMC4714567 F2)
MAF, RELA, KLF6, ARNT, CYP1A1, AHR (PMC4714567 F3)
KLF6, ARNT, CDK2, CYP1A1, AHR (PMC4714567 F6)
COMP, CYLD, PGAM5, FADD, MLKL, TLR3 (PMC4714660 F4)
TGFB1, SMAD3, SMAD2, SMAD4, SMAD7 (PMC4715089 F1)
CD40, LTBR, TRADD, REL, TRAF3, TNF, TRAF2 (PMC4715152 F1)
WWOX, ERBB4, HYAL2, HGF, RUNX2 (PMC4715152 F3)
TGFB1, SMAD3, SMAD2, SMAD4, SMAD7, SMAD6 (PMC4715161 F1)
IRF1, GHR, PRLR, TYK2, JAK1 (PMC471568 F2)
SMAD3, SMAD2, SMAD4, PRDM16, NREP, HIPK2, TGFBR1, TGFBR2 (PMC5541090 F1)
GSK3B, APC, LRP6, LRP5, RAC1, DAAM1 (PMC7883806 F1)
APC, LRP6, AXIN2, LRP5, CD44 (PMC4716080 F1)
TGFA, GRB2, AREG, HBEGF, EGFR, EREG (PMC4716086 F1)
MYD88, TRAF6, IRF3, IRAK1, TRAF3, IRAK4, TLR4 (PMC5706051 F7)
CRP, C4B, C5, TCN1, C4A, CS, C3 (PMC4716143 F3)
TBP, PTEN, PDCD4, MTOR, POLI (PMC4716672 F3)
EGF, SHC1, KRT17, LRIG1, PTK6, CRIM1, EGFR, SOS1 (PMC4717906 F2)
SOCS3, STAT3, TIMP1, APPL1, JAK2 (PMC4718075 F2)
LEF1, SMAD3, SMAD2, CDH5, GSK3B, SMAD4, HEY1, CDH1 (PMC4720263 F4)
CD63, LAMP1, TRAF2, ATF4, EEA1 (PMC4572416 F3)
MKKS, JUND, IL1R1, TRAF6, IRAK1, IRAK4, JUNB (PMC4723075 F10)
PKM, LDHA, MPC2, MDH1, PKN2, ALDOC, ALDOB (PMC4723140 F1)

Collection: PFOCR Pathways 2023
